Organism: Mus musculus
Source: MSigDB 2026.2.Mm, Mammalian Phenotype Ontology

Members (7):
Ip6k1, Slc9a9, Clrn1, Ppfia3, Elovl4, Col13a1, Setd1a

Gene list: MP_ABNORMAL_SYNAPTIC_VESICLE_EXOCYTOSIS
anomaly in the fusion of intracellular membrane-bounded vesicles with the pre-synaptic membrane of the neuronal cell resulting in impaired release of neurotransmitter into the synaptic cleft
Exact source: MP:0030950
